Organism: Homo sapiens
Source: Harmonizome dataset TargetScan Predicted Nonconserved microRNA Targets
Set type: microRNA
Association: target gene-microRNA associations predicted using nonconserved miRNA seed sequences
Measurement: association by computational motif search

Genes (181):
ADGRG3, TNFRSF21, TUSC1, PPIL1, CPLX4, ZNF549, SPON1, LHFPL3, CD44, SPZ1, ARHGEF39, CNOT7, HOXD13, ALOXE3, SLC2A12, GABRG2, CNDP2, POC1B-GALNT4, GALNT4, COL17A1, RBM4, LYRM1, SLC17A8, GPX3, EXOG,
KDM1B, ANO2, IL7, DNAJB12, STEAP3, ATP6V0D2, SYNJ2, CYP7A1, ZNF561-AS1, SNRNP25, MXD3, ZNF880, RHOF, PNRC2, GOLPH3, LAMP5, POT1, MED16, NT5C2, PGAP1, GRM6, XKR5, COASY, DGKI, EIF2S1,
ARL11, ABLIM3, GLT1D1, ADAM11, AMIGO2, PTGS1, DZIP1, TGFB2, LCE1C, ST6GAL2, CTPS2, ADH1B, GABRE, CAMK2G, SGSM3, KCNB1, TPD52, ETV4, FUT3, FMN1, LGALSL, DCHS1, SNX21, MAPK1, CYYR1,
C11orf21, UBALD2, TMF1, IKBKE, LYSET, FAXDC2, RPAIN, ASIC2, LRP3, HOXA7, RCC2, SEZ6, ALDH7A1, TIMM44, SLC60A2, FAM180A, SELPLG, PDCD6IP, TMEM150C, RPS27L, RORB, FKBP4, CYFIP2, S100Z, SPATA13,
FBXO28, NAP1L1, ATP2A3, BBS5, MAB21L1, TLK1, PANK3, HCN1, PUS7L, ACSS1, TMEM179, PIWIL3, SLC6A9, SOX1, CLTC, TRAPPC4, KRTAP17-1, JUP, SLC39A8, SNX33, ACVR1C, DRP2, KLF15, MICAL3, FNBP1,
ARHGAP36, CFAP184, RAB43, MOB3B, ZNF365, RNF19A, PAICS, MEGF8, SOCS7, SLC22A8, GPR143, OTUD6B, TMPRSS11BNL, APPL1, GM2A, KRIT1, SPOPL, NAV3, SEMA5A, USP43, VWA8, DRAXIN, ADD2, SMLR1, NR4A3,
AMACR, AIDA, NIBAN1, TTN, CSMD1, MYOM3, ENPP1, PXYLP1, PCDHB12, SERPINA5, ZIC1, SRSF10, VANGL1, CCDC148, AKIRIN1, ANXA3, AXL, STXBP1, LPAR4, COL13A1, ULBP1, NEK4, ORMDL3, CHRNB2, SETDB2,
FSTL4, NPFF, REST, IPO11, DLC1, GPR171

Gene set: hsa-miR-4535
Link: http://www.targetscan.org/cgi-bin/targetscan/vert_70/targetscan.cgi?mirg=hsa-miR-4535
